Organism: Homo sapiens
Source: Harmonizome dataset Sanger Dependency Map Cancer Cell Line Proteomics
Set type: cell line
Association: gene-cell line associations by differential expression of genes across cell lines
Measurement: protein expression by mass spectrometry

Higher abundance (98):
RPGRIP1L, LAMP2, ASPH, SOD2, GRIPAP1, QRSL1, ARF4, DDA1, GBE1, CLTC, PSAP, PURA, NR2C2, TMEM11, BAZ2A, DDX3Y, CANX, SMAD4, IGF2R, KIF3A, SMC5, PVR, PDCD2, PCF11, OTUD7B,
HK1, SEC61G, PIP4K2B, SDE2, GYS2, FRRS1, HBS1L, TPBG, RRAS2, TPP1, SLC16A3, LDHA, PCIF1, COG4, LRRFIP2, SULF1, PRNP, ANKRD17, P4HA1, BTN2A1, CEMIP, ERAP2, B2M, CCSER2, HLA-B,
PTPN2, MPRIP, ESRRB, HELLS, CDH11, TPM1, STARD3NL, BSG, RAI14, ARL8A, ZKSCAN2, CASP6, HLA-F, CNP, MARCKS, IFT122, RAF1, RRAS, P4HA2, EPHB2, CD276, C6orf120, DNAJC17, COL1A2, CD59,
MPZL1, TFRC, PLS3, RAB8B, RAB35, ALCAM, CPOX, RAB32, GNA11, RAB5C, CTSB, BRD1, SCAMP4, MAP2K6, ECI2, GNB4, EXT2, TBC1D10B, RSRC2, CXorf38, DOCK10, TEX10, ARL8B

Lower abundance (99):
ABCB1, ARGLU1, ARID1A, BET1L, CDK5RAP1, CDKN2AIP, CHD1L, CHD4, CHMP2A, CHTOP, CMYA5, COG5, CREB1, CTCF, DBR1, DENND2A, DHX36, DIS3L2, DNAJB6, DPH5, EIF2B2, ENSA, FAM114A2, FIP1L1, FLAD1,
GEMIN5, GIGYF2, GINS2, GPHN, HNRNPA1, IFT25, IPO4, KIF3B, KIR2DS3, LONP2, LRSAM1, MALT1, MIEF1, MLF2, MPC1, MPHOSPH8, MRPL32, MSI2, NACC1, OAS2, OVCA2, PDF, PHF5A, PHYKPL, PMM2,
PNISR, PNKP, POLR2B, POLR2E, POLR2F, POLR2L, PPCS, PPHLN1, PPIG, PPOX, PPP1R10, PPT2, PRPF31, RBM42, RBMX, RIN1, RNF2, RPL24, RPL38, SARNP, SEC16A, SETMAR, SF3B6, SLC6A6, SMARCB1,
SMARCE1, SNW1, SPC24, SRRM2, SS18, STARD7, SUZ12, SYAP1, TBCEL, THOC3, THOC5, TMPO, TMSB4Y, TRABD, U2SURP, UBE2H, UBFD1, USE1, UXT, VWA8, WIZ, XTBD1, ZNF346, ZNF638

Set: NCI-H2810
cell line derived from lung (Klijn et al., Nat. Biotechnol., 2015)
Link: https://cellmodelpassports.sanger.ac.uk/passports/SIDM00311
